ZNF738 human tf ARCHS4 coexpression
Homo sapiens, Enrichr library ARCHS4 TFs Coexp

Set type: genes whose expression correlates most with the named gene across public RNA-seq samples
Resource: http://amp.pharm.mssm.edu/archs4

Genes (299):
SUMO1, RPL7, AP006285.2, SRP14, MRPL42, CTC-359D24.3, PAFAH1B3, ZNF43, RPL15, SNRPD2, SPC25, TMEM116, ATP6V1G1, NREP, ANAPC11, LSM5, NBEAL1, POLR2I, CXADR, C17orf75, H3-3A, PPIL3, DYNLT2B, RBX1, AC111200.2,
TMA7, ATP5PO, SNRPC, SEMA6A, GULP1, RNFT2, TCF7L1, NDUFS5, NASP, ZIC2, HDAC2, MRPS21, RPL41, SOX2, WNK3, RPL39L, TMEM256, EIF1B, CHD7, TUBB2B, COX7A2, MRPL50, RFX3, ZNF532, AC156455.2,
TMEM97, GEMIN6, THYN1, HCAR1, ZNF714, HIKESHI, COX16, RPAIN, TMEM258, HACE1, NDUFA6, MRPS18C, SANBR, MYEF2, TERF1, MORF4L1, HPF1, GTF2A2, PRDX2, TRMT10B, SKP1, UBE2N, RPL31, SARNP, POLB,
SNRPE, TXNDC17, ZNF626, ZNHIT3, EIF4E, SNRPN, RPS14, ZNF431, LARP7, FAM221A, UPF3B, NDUFS4, NDUFB6, LRRC49, ZNF121, L1TD1, NANOG, MTF2, SKIDA1, MRPS9, RO60, SSBP1, COA1, KNOP1, CCNB3P1,
CCDC167, MAGED4B, SEM1, NBDY, SNRPG, IP6K2, RPP30, ANKRD36BP1, CFAP68, CD200, ZBTB8B, ZNF22, CKS2, ZNF268, ZNF486, RBIS, HAUS1, HELLS, WDR54, TIMM8B, TCEAL7, PTBP2, HNRNPDL, PET100, UBL5,
COMMD6, GJC1, SNRPF, CENPK, RPL21, ZNF254, LDHB, PAAF1, FKBP3, CWC27, ZNF556, SKA2, IZUMO2, DGUOK, SOX11, PCDHB13, LRRN1, PSIP1, FAM133B, NDUFC1, SF3B6, RP5-1000K24.2, ALDH7A1, ZKSCAN3, ZNF100,
NR6A1, NFYB, RPL34, SRP9, AL354828.1, GSTA4, TMSB15A, BEX4, RRP15, PFDN4, MGAT4C, RP4-613B23.5, SALL4, EEF1E1, HMGB3, AS3MT, ZNF891, CRMP1, TSPAN6, LINC02210, ORC4, SRGAP3, ZNF788P, ELAVL4, TMEM169,
SALL2, H2AZ1, ZNF713, ZNF195, FZD3, FNBP1L, TIMM21, RIMKLB, COXFA4, CECR2, KB-1980E6.2, FOXI3, PBDC1, JAKMIP2, DYNC2LI1, GEMIN2, ENY2, RCN2, RPS27L, ZNF724, RP11-77H9.1, ARL3, POU2F1, ACYP1, ZNF785,
ZFP82, EXOSC8, DRAXIN, HMGN3, LSM6, KLHL23, IGDCC3, SSB, FAM161A, PCLAF, NLGN4X, MLLT11, KIAA1958, NDUFA3, SNRPB2, GTF2IRD2, TUBA1A, ZNF850, DPY30, RND2, NDUFB3, BEX3, HSPE1, ACVR2B, TMSB15B,
NSUN6, SNRPD1, DEPDC1B, TPRKB, CETN3, POLR2F, TMEM213, PDCD6IPP2, RPL9, MND1, ZNF677, SDHAF4, OARD1, VASH2, ZNF814, SCAI, UQCR10, USP44, MIR1915HG, C11orf58, AP006285.1, POLR2G, BRD3, ZNF620, ZNF793,
PCDHA10, DPPA4, BTF3L4, TRAPPC2, COX7C, CRYBB2P1, STMN1, PSMA4, NPFFR1, CDH2, GLB1L3, SMC3, PAFAH1B2, ROMO1, DNMT3A, TET1, ZNF766, DNAJC19, ZNF99, ZNF462, CYP27C1, PCDHA9, IFT22, RP11-586D19.1, CBX5,
HNRNPA1, RAD1, SMIM26, CCNB1IP1, PSPN, TATDN1, IFT81, SINHCAF, LYRM4, ZNF826P, SERF1B, ZFP14, ZFP42, UBE2V2, SERF1A, ZNF8, ATP5MJ, FEZF1, ZNF286B, MRPS17P1, EXTL2, CA14, NDUFB4, RP11-255H23.2
